PREP (Homo sapiens): relations recorded in curated interaction databases

PREP interacts with ADRM1 (BioGRID) [PMID 35831314]; AGT (HPRD) [PMID 12173]; AIP (BioGRID) [PMID 26344197]; ALDOA (BioGRID) [PMID 26344197]; ALDOC (BioGRID) [PMID 26344197]; AURKA (BioGRID) [PMID 32989298]; BAP1 (BioGRID) [PMID 35446349]; BRCA1 (BioGRID) [PMID 22990118]; CACYBP (BioGRID) [PMID 35831314]; CAND1 (BioGRID) [PMID 35831314]; CSE1L (BioGRID) [PMID 35831314]; CTH (BioGRID) [PMID 26344197]; CTTN (BioGRID) [PMID 35831314]; CUL4A (BioGRID) [PMID 32235678]; CUL5 (BioGRID) [PMID 35831314]; DCTN5 (BioGRID) [PMID 35831314]; DHX15 (BioGRID) [PMID 35831314]; DNAJC7 (BioGRID) [PMID 35831314]; DSP (BioGRID) [PMID 35831314]; E2F1 (BIND) [PMID 12808131]; EGFR (BioGRID) [PMID 28065597]; EHD1 (BioGRID) [PMID 35831314]; FADD (IntAct) [PMID 30561431]; FLNA (BioGRID) [PMID 35831314]; GAPDH (IntAct) [PMID 23348613].
PREP interacts with GDI2 (BioGRID) [PMID 26344197]; GLO1 (BioGRID) [PMID 26344197]; GLUL (BioGRID) [PMID 35831314]; H1-4 (BioGRID) [PMID 35831314]; HLA-B (IntAct) [PMID 17353931]; HNRNPDL (BioGRID) [PMID 35831314]; HSPA4 (BioGRID) [PMID 26344197]; HSPD1 (BioGRID) [PMID 26344197]; HSPH1 (BioGRID) [PMID 26344197]; IPO5 (BioGRID) [PMID 35831314]; ISYNA1 (BioGRID) [PMID 26344197]; KCNAB2 (BioGRID) [PMID 26344197]; KIF3A (IntAct/BioGRID) [PMID 28514442, 33961781]; KNG1 (HPRD) [PMID 12173]; KRTAP19-6 (BioGRID) [PMID 33961781]; LACC1 (BioGRID) [PMID 33961781]; LRRK2 (IntAct) [PMID 31046837]; MAP1LC3B (BioGRID) [PMID 33545068]; MAPT (IntAct) [PMID 35063084]; MAX (BIND) [PMID 12808131]; MCCC2 (BioGRID) [PMID 35831314]; ME1 (BioGRID) [PMID 26344197]; MTG2 (IntAct/BioGRID) [PMID 28514442, 33961781]; MTHFD2 (BioGRID) [PMID 35831314]; MYC (BIND) [PMID 12808131].
PREP interacts with NBR1 (BioGRID) [PMID 33545068]; NME7 (BioGRID) [PMID 35831314]; NSMAF (IntAct/BioGRID) [PMID 28514442, 33961781]; NTRK1 (BioGRID) [PMID 25921289]; NTS (HPRD) [PMID 3525564]; OAT (BioGRID) [PMID 26344197]; OR2A4 (BioGRID) [PMID 33961781]; OXT (HPRD) [PMID 12173]; PABPC1 (BioGRID) [PMID 26344197]; PABPC4 (BioGRID) [PMID 26344197]; PAICS (BioGRID) [PMID 35831314]; PITRM1 (BioGRID) [PMID 35831314]; POLG2 (BioGRID) [PMID 35831314]; PPP1R8 (BioGRID) [PMID 35831314]; PRDX1 (BioGRID) [PMID 35831314]; PRKAB1 (IntAct) [PMID 17353931]; PRKN (BioGRID) [PMID 35256949, 35509820]; PSME1 (BioGRID) [PMID 35831314]; PTDSS1 (BioGRID) [PMID 33961781]; PTP4A1 (BioGRID) [PMID 28675297]; QDPR (BioGRID) [PMID 26344197]; RAD50 (BioGRID) [PMID 35831314]; RCC2 (BioGRID) [PMID 35831314]; RHPN1 (IntAct/BioGRID) [PMID 28514442, 33961781]; RIPPLY3 (BioGRID) [PMID 33961781].
PREP interacts with RUVBL1 (BioGRID) [PMID 35831314]; SDC1 (BioGRID) [PMID 33961781]; SERPINH1 (BioGRID) [PMID 35831314]; SF3B2 (BioGRID) [PMID 35831314]; SGO2 (IntAct/BioGRID) [PMID 26186194, 28514442, 33961781]; SIRT7 (BioGRID) [PMID 22586326]; SMAD4 (BioGRID) [PMID 31932471]; SNCA (BioGRID) [PMID 25555914]; SNRPD3 (BioGRID) [PMID 35831314]; SOX2 (BioGRID) [PMID 34732716]; STX17 (BioGRID) [PMID 33961781]; SUCO (IntAct/BioGRID) [PMID 26496610]; TAC1 (HPRD) [PMID 12603817]; TAF15 (BioGRID) [PMID 35831314]; TANK (IntAct) [PMID 30561431]; TARS1 (BioGRID) [PMID 22939629]; TNFAIP3 (IntAct) [PMID 30561431]; TP53 (BioGRID) [PMID 32807901]; TRAF6 (IntAct) [PMID 17353931]; TRIM67 (BioGRID) [PMID 36215168]; XPO1 (BioGRID) [PMID 35831314]; ZRANB1 (BioGRID) [PMID 35944360].